GO term: MCM core complex
Species: Saccharomyces cerevisiae S288C
Database: Gene Ontology annotations
Description: A protein complex that contains Mcm4, Mcm6, and Mcm7 proteins, and possesses DNA helicase activity. In the heterohexameric MCM complex, the Mcm4/6/7 proteins form a stable core, and Mcm2, Mcm3, and Mcm5 are more peripherally associated.
Identifier: GO:0097373
Synonyms: MCM4/6/7 complex
Parent terms: is a protein-containing complex
Aspect: cellular component
Evidence codes: IDA direct assay; IEA electronic annotation

Genes annotated directly (3):
- MCM4 (MCM DNA helicase complex subunit MCM4): part of, IDA PMID:13679365; IEA
- MCM6 (MCM DNA helicase complex subunit MCM6): part of, IDA PMID:13679365; IEA
- MCM7 (DNA replication licensing factor MCM7): part of, IDA PMID:13679365; IEA
